Organism: Sus scrofa
Source: Gene Ontology annotations
Aspect: molecular function
Evidence codes: IEA electronic annotation

Genes annotated directly (1):
- OSBPL3 (oxysterol binding protein like 3): enables, IEA

Further genes annotated to more specific terms (4):
OSBPL10, OSBPL11, OSBPL5, OSBPL8

GO term: lipid exchange activity
Enables the transfer of a specific lipid molecule from one membrane to another, coupled with the simultaneous counter-transfer of a different lipid molecule in the opposite direction.
Identifier: GO:7770011
Parent terms: is a lipid transfer activity
Child terms with annotated genes: phosphatidylserine-phosphatidylinositol-4-phosphate exchange activity (4)
